Transcription factor: KMT2A (lysine methyltransferase 2A)
Species: Homo sapiens
Database: ChEA3 tissue library, colon
Content: genes co-expressed with the factor in samples of this tissue

Co-expressed genes (300):
BPTF, PRRC2C, SON, HELZ, NIPBL, UBR4, NFAT5, MACF1, SMG1, UBN2, ASH1L, SETD2, RFX7, ASXL2, LATS1, KMT2C, SPEN, SETD5, MYCBP2, ZKSCAN8, BOD1L1, MED13L, EP300, SCAF11, CHD9,
BRAF, USP34, ARID2, AKAP11, ATF7IP, NSD3, RSF1, KAT6B, TNRC6B, ZFC3H1, KANSL1, YLPM1, WDFY3, INO80D, HUWE1, UBR5, SOS1, USF3, ZNF609, SETX, ZNF652, KMT2D, TNRC6A, ELK4, ATXN7,
HECTD4, CDK12, QSER1, ANKRD17, HERC1, VPS13D, NBPF19, TRRAP, JMJD1C, PURA, MYSM1, CBX5, MRTFB, ALMS1, RUFY3, USP24, BRWD3, BIRC6, NHLRC2, BRD10, NF1, DICER1, ANKHD1, PIKFYVE, MED13,
WNK1, VPS13C, DMXL1, ZNF318, NBPF10, HERC2, ERC1, KAT6A, AGO2, EP400, DGKH, CLASP1, KLF12, ATXN2, TAOK1, PSME4, TASOR2, MTX3, CREBBP, OTUD4, ARID1B, MGA, MKLN1, CHD6, ZMYM4,
NR2C2, TANC2, RC3H1, LCOR, ZBED6, TP53BP1, DMXL2, NSD1, BLTP1, CPLANE1, TRIO, ARHGEF12, ABI2, TRIP12, ZNF264, TUT4, UTRN, ZNF462, HIVEP1, PLEKHM3, MON2, MYO9A, ATRX, SIN3A, RBM26,
DDI2, MLLT10, NKTR, CBL, TNKS, KDM5A, EPG5, NOTCH2, EIF2AK2, CHD2, CH17-472G23.4, TRIM33, SCAF8, BAZ2B, TET3, MAP3K2, CDC42BPA, RC3H2, NCOA6, FBXO11, DYNC1H1, VPS13A, PUM2, HIPK2, PEAK1,
RAB3GAP2, PDS5B, RALGAPB, RAB11FIP2, WDR7, BTAF1, CHD7, MBTD1, ARID1A, KMT2E, SMG1P4, PCNX1, PBRM1, CEP350, RP11-274B21.1, ANKRD12, PRR14L, PHF3, KIF1B, NCOA2, ZNF175, KDM3B, DOCK5, ZNF407, GSK3B,
GATAD2B, NBPF14, POLK, BDP1, ADNP, BBX, MTMR9, AFF4, NCOA3, WDR26, CSPP1, N4BP2, DMTF1, LRRC37A4P, AKAP13, TSC1, INVS, ATM, PRKCA, DNAJC13, LARP4B, RIC1, SYNE2, TLK2, RICTOR,
ZNF460, PTAR1, SMG1P3, HIVEP2, SMCHD1, CNOT1, PSD3, OTULIN, VWA8, MDN1, PFN1P2, POGZ, DYNC2H1, ZC3H11A, DENND4A, RALGAPA1, NCOR1, PIK3C2A, AC124914.3, ERCC6L2, CELF1, VCPIP1, YTHDC2, ZBTB37, MTCL2,
ARFGEF1, IGF1R, LRRTM2, TULP4, EVI5, TAF1, HIPK1, RP11-631M6.3, CRYBG3, LRRC37A2, CCDC88A, PIK3CA, FOXJ3, ZNF292, WAC, NOTCH2NLA, R3HDM1, SRCAP, ZC3H13, BRWD1, NPEPPS, MBNL1, CEP290, APC, MOB1B,
EHBP1, RAB11FIP1P1, AAK1, CTD-2010I16.1, TEAD1, UBR2, VPS13B, LRP2BP, ZDBF2, FGD6, NBPF12, PRRC2B, ARIH1, AKAP9, UBE3A, BICRAL, TAB3, UBXN7, KIAA1958, ACVR2B, ZNF160, ITSN2, STRN, ZFYVE26, ZNF623,
UGGT1, SENP6, CCP110, NCBP3, RBSN, MECP2, USP32, CC2D2A, JMY, PCM1, XRN1, GON4L, ZNF117, GPATCH8, CLIP1, SMG1P1, RAD54L2, SIK2, RP13-210D15.8, HMBOX1, TLK1, RAD50, EIF4G3, NUFIP2, DZIP3
